Set: Calabro syndrome
Species: Homo sapiens
Database: Enrichr library Rare Diseases AutoRIF Gene Lists
Set type: genes associated with a disease
Resource: https://amp.pharm.mssm.edu/geneshot/

Genes (79):
NAV1, GAN, MSC, HAL, FMO2, FTCD, HBA1, PLA2G4A, TG, PAH, NF1, CRP, SRC, HPR, RAF1, FMO3, MECP2, PTS, COMT, SIGMAR1, CHRNA7, ADRA1A, CDA, CD4, DLX3,
KCNE1, CCS, PRL, ADRB2, NODAL, CD19, ITCH, TNF, FMO4, NOS2, CYP2C19, CXCL12, NOTO, VASP, EPO, CHIA, GSK3B, ARC, MAPK1, GPI, TST, MARCO, MTR, HTR2A, TAB2,
S100B, TP63, NPS, MDM2, KCNH2, ABR, VWF, APOB, IL33R, SCN5A, PTPN11, ASL, UST, FMO1, GRK5, DAP, AGER, GLS, RICTOR, HRAS, CAD, IL10, KCNQ1, SMC1A, COIL,
ADRB1, CDKN1A, NOS3, LATS1
